Transcription factor: ztf-4 (RRM domain-containing protein)
Species: Caenorhabditis elegans
Database: TFLink, small- and large-scale evidence

Targets (459):
abcf-2, acbp-6, aco-2, acs-19, adss-1, agt-2, ahcy-1, ahsa-1, ain-1, akap-17A, alg-5, alh-1, ani-1, ant-1.1, apb-1, arf-1, arrd-19, asb-2, ash-2, atad-3, atm-1, atp-1, attf-2, atx-2, bag-1,
bath-42, bca-1, bet-2, brc-1, cah-4, calf-1, cap-2, cbp-1, cct-1, cct-5, cct-8, ccz-1, cdc-14, cdc-48.1, cdk-5, cdk-7, cebp-1, ced-5, ceh-38, ceh-5, cel-1, cept-2, cfim-1, chmp-7, chst-1,
cJTB-like, clec-126, clpp-1, cls-2, clsp-1, clu-1, cmd-1, cnk-1, col-117, col-154, col-38, col-63, coq-3, cox-5A, cox-5B, cox-6A, cox-6B, cox-6C, cpt-2, crh-1, ctf-4, cup-14, cutl-23, cyc-1, cyc-2.1,
cyn-1, cyn-10, dad-1, ddp-1, dhhc-7, dhs-25, din-1, dld-1, dlk-1, dnc-1, dnj-13, dnj-14, dnj-19, dnj-28, dnj-9, dnsn-1, dpm-3, dpy-23, dpy-28, drap-1, drr-2, ears-2, eat-16, eef-1A.1, eef-1B.1,
eef-1G, eef-2, eel-1, efl-1, egg-5, egl-30, eif-3.B, eif-3.C, eif-3.J, ekl-4, emb-1, epc-1, epg-7, epg-9, erfa-3, eri-5, farl-11, fbxa-90, fbxb-58, fbxb-72, fbxb-85, fib-1, frg-1, ftt-2, fust-1,
gasr-8, gcn-1, gex-3, glit-1, gln-3, gmps-1, gpap-1, gpd-3, grld-1, gst-27, hach-1, haf-3, hal-3, hat-1, hcp-6, henn-1, hex-3, his-1, his-2, his-3, his-4, his-48, hlh-11, hpo-29, hpr-17,
hrpu-1, hrpu-2, hsp-110, hsp-3, hsp-60, hsp-90, hsr-9, hst-2, htz-1, hyl-1, icd-1, icd-2, ifet-1, iff-2, ift-43, ify-1, ikke-1, ile-2, imb-3, ing-3, ins-39, ints-4, inx-13, ipla-6, jhdm-1,
jmjd-1.2, jtr-1, kbp-4, kel-3, kin-20, knl-3, larp-1, ldp-1, let-630, lgg-2, lig-4, lin-28, lin-52, lin-53, lin-54, lin-56, lin-66, lin-7, lin-9, lsm-6, maa-1, malt-1, mans-3, mask-1, math-33,
mcrs-1, mdh-1, mdl-1, mdt-19, mdt-22, mdt-26, mdt-6, mek-5, mekk-3, mes-2, metl-1, mex-1, mif-4, mig-5, misc-1, miz-1, mog-4, mpc-2, mrck-1, mrg-1, mrpl-12, mrpl-23, mrpl-28, mrpl-49, mrpl-55,
mrps-21, mrps-7, mtcu-2, mtm-3, mut-15, nap-1, nas-4, nasp-2, ndk-1, ndx-6, nep-26, nfx-1, nhl-2, nhr-119, nhr-17, nhr-47, nhr-48, nhr-49, nhr-68, nipi-3, nmad-1, npp-14, npp-18, npp-3, npp-8,
npr-23, nra-2, nrde-2, nspc-17, ntl-11, ntl-2.1, nurf-1, nxt-1, oac-50, ogt-1, otub-2, pabp-2, pafo-1, par-2, pck-1, pck-2, pcmd-1, pcn-1, pde-12, pdhk-2, pdi-3, pfd-1, pfd-6, phm-2, pie-1,
pinn-1, pkc-3, plp-2, plrg-1, pmp-2, pms-2, pola-1, polh-1, pph-5, ppk-3, ppm-1.A, ppm-2, pqn-27, pqn-51, pqn-59, pqn-70, praf-3, prp-19, prp-8, puf-9, rab-18, rab-7, ran-5, rbc-2, rbd-1,
rbg-1, rbg-3, rbm-39, rbm-7, rde-10, rde-2, rfc-4, rheb-1, rme-4, rnf-121, rnp-6, rpac-19, rpb-11, rpl-11.2, rpl-12, rpl-14, rpl-15, rpl-18A, rpl-22, rpl-23, rpl-23A.2, rpl-24, rpl-28, rpl-29, rpl-3,
rpl-31, rpl-35, rpl-35A, rpl-36, rpl-37A, rpl-38, rpl-41.2, rpl-5, rpl-6, rpl-7A, rpl-8, rpn-3, rpn-9, rps-10, rps-12, rps-13, rps-14, rps-15, rps-15A, rps-17, rps-19, rps-20, rps-23, rps-24, rps-26,
rps-28, rps-3A, rpsa-1, rsl-24D1, rsp-1, rsp-2, rsp-6, rsr-1, ruvb-2, sar-1, scc-2, sco-1, sdha-1, sec-15, sec-24.1, sec-3, sec-61.B, sec-61.G, serp-1.1, set-16, set-21, set-25, set-26, set-4, simr-1,
sip-1, sir-2.2, ska-1, ska-3, slc-25A42, sly-1, sms-2, smu-1, snr-1, snr-4, snx-13, spas-1, spcs-2, spk-1, sqd-1, sre-23, srh-16, srh-269, sri-5, srpa-68, sti-1, supr-1, swp-1, swsn-3, syf-2,
sym-4, syx-5, taf-12, taf-4, tag-280, tag-281, tag-340, tag-65, tasp-1, tba-2, tbc-14, tbg-1, tctn-1, tent-5, thoc-5, thoc-7, timm-23, tmem-107, tomm-20, top-2, tos-1, tpa-1, tps-2, trap-1, trap-2,
trap-3, tre-1, ttc-4, ttc-7, tub-2, uba-1, ubc-25, ubc-3, ubc-7, ubq-2, ubql-1, ucr-2.2, ufbp-1, ufd-3, uggt-1, ulp-4, usp-39, vamp-7, vha-8, vha-9, vig-1, vps-32.1, vps-37, vps-4, vps-60,
wapl-1, wee-1.3, wip-1, wve-1, wwp-1, xbx-5, zfp-3, zip-2, ztf-7
